Organism: Mus musculus
Source: TFLink, small-scale evidence

Targets (1):
- Nfkb1 (nuclear factor of kappa light polypeptide gene enhancer in B cells 1, p105): inferred by curator [TRRUST]; PMID 12061770, 29087512

Transcription factor: Zfp384 (zinc finger protein 384)
